# increased forebrain apoptosis

Organism: Mus musculus
Source: Mouse Genome Informatics, Mammalian Phenotype annotations of single-gene genotypes

increase in the number of cells of the forebrain undergoing programmed cell death

Genes whose perturbation gives this phenotype (9):
- Icmt (isoprenylcysteine carboxyl methyltransferase): Icmt<tm1Hzo>/Icmt<tm1Hzo> PMID:12105862
- Ctsd (cathepsin D): Ctsd<tm1Cptr>/Ctsd<tm1Cptr> PMID:11567042
- Vac14 (Vac14 homolog (S. cerevisiae)): Vac14<Gt(RRP155)Byg>/Vac14<Gt(RRP155)Byg> PMID:17956977
- Cep63 (centrosomal protein 63): Cep63<Gt(EUCE0251h11)Hmgu>/Cep63<Gt(EUCE0251h11)Hmgu> PMID:26158450
- Mad2l2 (MAD2 mitotic arrest deficient-like 2): Mad2l2<tm1Ymu>/Mad2l2<tm1Ymu> PMID:23463509
- Lig4 (ligase IV, DNA, ATP-dependent): Lig4<tm1Fwa>/Lig4<tm1Fwa> PMID:10716994
- Hexb (hexosaminidase B): Hexb<tm1Rlp>/Hexb<tm1Rlp> PMID:14722612
- Wdr62 (WD repeat domain 62): Wdr62<tm1.1Jfch>/Wdr62<tm1.1Jfch> PMID:31197141
- Pole4 (polymerase (DNA-directed), epsilon 4 (p12 subunit)): Pole4<tm1(KOMP)Vlcg>/Pole4<tm1(KOMP)Vlcg> PMID:29754823

Further genes annotated to more specific terms (1):
Pou1f1

Identifier: MP:0012504
Synonyms: increased prosencephalon apoptosis
Parent terms: is a increased brain apoptosis
Child terms with annotated genes: increased pituitary gland apoptosis (1)
